Organism: Homo sapiens
Source: ChEA3 tissue library, retina
Content: genes co-expressed with the factor in samples of this tissue

Co-expressed genes (300):
PUM1 NIPBL NR2C2 RBM33 KDM5A MED13L DCAF1 STRIP1 WDR27 INO80D NSD1 ATM TRIM33 EML4 SNRNP200 ZXDC UBR5 PCF11 ZMYM4 RBBP4 DOCK3 YTHDC2 CELSR3 GON4L CEP85
MSL2 VPS8 TSC1 ZNF250 MON2 KDM2A MDN1 SPEN BDP1 KANSL3 FAM184A CNTRL HIP1 TUT4 FBXO42 STAG3 USP24 ZNF589 EMSY CPLANE1 PARD3 CHD1 CELF1 CNOT2 DOCK4
YEATS2 RIMBP2 MAP3K4 PTBP2 ZNF767P BSDC1 RBM12B HECTD4 TTC21B MAGI1 POU2F1 MLLT10 STRBP EPC2 AGAP4 GPATCH2L CROCCP3 HEATR5B PHF20L1 INTS8 AGO4 USP42 SECISBP2 QRICH1 DIP2B
CHD8 GRIP1 WASH5P PSPC1 ZNF484 AGK DENND4C FAM135A PHF14 ALK SF3B1 UBN2 MACROH2A1 ERCC6L2 CHD7 WDR33 TMEM161B NFXL1 CEP295 WDFY3 FAM184B SREK1 MED23 USP34 ZNF644
QSER1 SETX RIF1 ANKHD1 HMBOX1 LRP6 U2SURP MACF1 SETD5 LCOR KRIT1 MKLN1 ZFP62 ZC3H11A CRYBG3 ZMYM2 DENND11 FARP2 NBPF12 ASH1L ZNF292 TNKS DMTF1 FRYL KMT5B
KIAA1958 ZNF852 SP3 ATF7IP ADGRB3 RASGEF1B SFMBT1 NAA40 TRRAP CCNT2 CREB1 ZNF462 BCLAF1 FBXW7 CXXC4 NSUN6 PAPOLG RP11-834C11.7 PAN3 ARMC8 PHIP FNBP4 DCAF8 H4C15 FOXJ3
ADGRL2 DCAF16 N4BP2 UBXN7 SLC37A3 ZNF638 C2CD5 LCORL PPP6R3 BACH2 C1QTNF3-AMACR POLR3A AC125232.1 NKD2 SP1 CPSF6 RP11-295P9.13 IGSF9B BMS1P2 PRDM10 BOD1L1 MPHOSPH9 MARCHF8 KMT2C ARID1B
PHF21A CRACD BRAF FUBP1 DHX9 PHF3 ACVR2A TRIM9 EXOSC10 C2orf68 SEMA6C RBM5 PCM1 MYCBP2 TUT7 NSD3 ZBTB10 PASK CLASP2 AGO1 ANGPTL1 SLCO5A1 PMS1 SRGAP3 KLHL23
ARHGEF19 NKTR WDR19 BICD1 MEIS1 RC3H1 HNRNPH1 MTF2 CSRNP3 MYSM1 CLK4 SRSF4 KDM3B NUP160 TRMT10B RNF214 ZNF248 TBL1XR1 REV1 CAND1 RP3-403A15.5 HP1BP3 NAA16 TFAP2C TPR
TCERG1 CCDC88A MAPK8 HEYL TOP2B ZNF510 RC3H2 C9orf72 ZFP69B ZNF704 KMT2A KANSL2 RFX3 ZNF141 RCOR3 NCAM1 NCBP1 CNOT6L PCGF3 MOB3B DAPK1 MGA RP11-1264N5.1 RLF NRCAM
PPIEL WDR41 TTLL7 SUDS3 BTAF1 ILDR2 SORCS1 YTHDC1 SLC38A9 RP11-124L9.1 XRN1 TAF2 HDAC4 POGZ TRA2B LATS1 B3GALT2 KPNA1 THSD7A ELOA IL18BP SPICE1 PDS5B CCDC60 SFPQ
EP400 ILKAP KIF1B MATR3 FAM117B DPY19L2 CLASP1 RBM6 STAG3L5P AC092835.2 GPHN GTF2I PRPF3 RNF144A PKN2 ZNF84 PLPPR1 MTERF2 DST AIF1L ARIH2 ZNF740 ICE1 RORB WDR48

Transcription factor: ZBTB40 (zinc finger and BTB domain containing 40)
